# trichinosis

Organism: Danio rerio
Source: Alliance of Genome Resources disease annotations
Evidence codes: IEA electronic annotation

A parasitic helminthiasis infectious disease that involves parasitic infection of animals and humans by Trichinella spiralis, Trichinella nativa or Trichinella britovi. Intestinal invasion causes diarrhea, abdominal pain and vomiting. Larval migration into muscle tissues can cause periorbital and facial edema, conjunctivitis, fever, myalgias, splinter hemorrhages, rashes, and blood eosinophilia. Myocarditis, central nervous system involvement, and pneumonitis can also occur.

Associated genes (1):
- slc17a8 (solute carrier family 17 member 8): marker via orthology, IEA based on Slc17a8 (Rno)

Identifier: DOID:9784
Synonyms: human trichinelloses; Human Trichinellosis; trichinella spiralis infection; Trichinelliases; Trichinelliasis; Trichinelloses
Parent terms: is a Enoplida Infections
